Factor: Zmynd8 (zinc finger, MYND-type containing 8)
Organism: Mus musculus
Source: ChIP-Atlas target genes
Method: ChIP-seq peaks within 1 kb of the transcription start site, averaged over public experiments; at most 1,000 genes are listed

Genes ranked by mean peak score (1000):
Atp5f1e, Sspn, Kmt2a, Zdhhc3, Exosc7, Xtbd1, Pan2, Oasl1, Zfp280d, Klc1, Mga, Tarbp2, Zup1, Asmt, Zbtb40, Manbal, Dgki, Vars1, D17H6S56E-5, Rc3h2, Cnot2, Trim44, Adamts13, Nrde2, Pes1,
Micu2, Ctnna1, Vps16, Pced1a, Atp5mf, Gtf2ird2, Mtmr2, Bcl7b, Sdf4, B3galt6, Clns1a, Rad50, Plod2, Nsun3, Clptm1l, Zfp428, Zpbp, Ado, Cnot8, Adnp, Ercc6, Tmem185b, Adgra3, Hdac2, Sfi1,
Drg2, Crcp, Pip5k1c, Ccdc85c, Eapp, Hspe1, Hspd1, Capn10, Usp16, Hdhd2, Ubqln1, Rab8a, Nprl3, Csk, Zscan25, Cpsf1, Sil1, Supv3l1, Nmnat1, Lzic, Impact, Tcte3, Pus7l, Irak4, Dynlt2a2,
Dynlt2a3, Ermardl1, Cetn3, Nol11, Ube2q1, Thumpd3, Romo1, Nfs1, Psmd3, Tcam1, Cutc, Cox15, Lims1, Rrp1b, Mllt1, Polr1has, Polr1h, Mrpl20, Pom121, Pggt1b, Dpy19l4, Gtf2f2, Bola1, Selenoi, Cyb5b,
Gtf3c3, Dcun1d5, Alpl, Apobec3, Slc36a1, Trip4, Rcbtb2, Hsph1, Slc33a1, Exosc5, Bckdha, Prdm2, Asrgl1, Mical3, Agps, Ap1g1, Mfap3, Fam114a2, Uqcc2, Magohb, Tex14, Dgcr8, Zfp105, Kbtbd7, Mrpl39,
Nek9, Ptprs, Bcas2, Oga, Erlec1, Asb3, Ermard, Mtif2, Pim3, Gipc1, Mrpl1, Synj2bp, S2bpcox16, Btbd9, Spdye4b, Rbak, Mtg1, Tmem230, Rrn3, Gpam, Tcf7l2, Tmed3, Rdm1, Nup93, Hlcs,
Fra10ac1, Zfp280c, Tpst1, Tsnax, Tbc1d7, Tyw5, Maip1, Guf1, Gemin6, Ncbp2, Ncbp2as2, Mrs2, Zfp583, Noc4l, Flcn, Exosc3, Ddx51, Casc3, Morc2a, Gm17266, Pcmt1, Ube2b, Taco1, Rnf7, Supt7l,
Slc4a1ap, Ndufaf4, Rps20, Dhrs13, Etfa, Psip1, Rbm6, Them4, Ints12, Gstcd, Mars2, Mtx3, Dnajc27, Clk4, BC049762, Cops7a, Ddb1, Mcrip1, Txnl4b, Tssk6, Ndufa13, Dhx38, Nudcd3, Ankrd13a, Ermardl2,
Cmc2, Cenpn, Sdhc, Mpz, Trp53rka, Eif5, Brca2, Fbxo22, Zcwpw2, Azi2, Golga1, Uchl5, Ro60, Ddx56, Ankrd37, Ttc32, Psme3, Fam53c, Mtf2, Heatr6, Med31, 4930563E22Rik, Arpc3, Smarcd2, Zfp707,
Chordc1, Xpo4, Usp47, Abcc5, Hormad1, Myl12a, Tfam, Rrs1, Mtx2, Tnfaip1, Parpbp, Nup37, Ift20, Ddost, Nup214, Rcbtb1, Zbtb6, Snrnp200, 1810024B03Rik, Stag3, Gpc2, Dcp2, Yae1d1, Arhgdia, Zfp513,
Utp3, Fndc10, Smap1, Ptpdc1, Pex3, Etnk1, Ddx17, Adat2, Timm9, Myo5a, 2700049A03Rik, Xrn2, H2bc24, H2bc23, H2ac24, H2ac23, Trmo, Usp36, Susd1, Elovl5, Rad54l2, Vps26c, Dcp1a, Cant1, H2bc4,
H2ac6, Ddhd2, Trappc6b, Snx12, Septin11, Wasf1, Cdc40, Rab33b, Mob4, Klhdc4, Trp53rkb, Npm1, Gdpd1, Cops8, Prdm10, Prelid3b, Lats1, H3c6, Gorasp2, Asah1, Agpat5, Anapc11, Alyref, Slc35e2, Dffb,
Cep104, Cmc1, Pdcd2, Gps2, Ddx43, Mybbp1a, Zfp560, Vps29, Rad9b, Thoc1, Mnd1, Frat1, Fam3c, Tti1, Rprd1b, Eif5a2, Them6, Stx18, Rpl31, Morc3, Mrpl30, Mitd1, Fam149b, Ecd, Cstf2t,
Irak1bp1, Stk31, Mrpl45, Wdr7, Nme6, Tbc1d22a, Mrpl33, Rabl6, Lrrc59, Cltc, Xpnpep3, St13, Krit1, Ankib1, Abhd16a, Cenpe, 5730455P16Rik, Mpp7, Fam227b, Dtwd1, Ccne2, Retreg2, Gdi2, Cnppd1, Calm1,
Suz12, Slc39a13, Pogk, Mfsd1, Abraxas1, Fam185a, Ccdc88a, Ccdc146, Zc3h15, Ugp2, Ttc9b, Dnajb6, Atxn7l3b, Rfc4, Gne, Mfsd2a, Cnot6, Ccdc62, Smarca5, Umps, Ssbp1, Ccnj, Zmynd8, Bcl2l1, Parl,
Top1, Smad5, Usp8, BC004004, Rsl24d1, Nop58, Atp5mc2, Zfp518a, Wiz, Tbx15, Dus2, Ddx28, Nsfl1c, Wdr36, Obi1, Ino80c, H4c3, Fus, Fancl, Crbn, Hoxd1, Fbxw8, Tmem181a, Rheb, Iffo1,
Ddx52, Urgcp, Smc3, Sesn1, Sppl2b, Rbm17, Ptk2b, Lsm7, Tada3, Arpc4, A530016L24Rik, Wsb1, Thada, Smarcad1, Ddx1, Zfp850, Sh3bp5, Mrps31, Fam91a1, Kdm3a, Eci1, Dennd10, Rad54b, Tasor, Ptcd2,
Ndufs7, Mrps27, Lhpp, Ebna1bp2, Cfap57, Tmem260, Pgam1, Mia2, Selenos, Tasp1, Setd4, Matr3, Mtmr14, Atic, Alkbh3, Med17, Polr2m, Phrf1, Snx18, Rrp1, Ppwd1, Foxred2, Cul2, Cenpk, Zbtb44,
Senp5, Gnb2, Exosc10, Nup42, Ulk2, Dlst, Wdr4, Surf2, Surf1, Akap11, Vps13b, Tmem259, H4c11, Cntln, Chmp2a, Stx16, Galnt10, Cdk5rap3, Tanc2, Ap1ar, Zcwpw1, Mmaa, Tmem70, Hemk1, Iqch,
Aagab, Smarcal1, Ilkap, Ap3s2, Zfp623, Rae1, Nudt9, Ndufs8, Lrpprc, Cc2d1a, Brme1, Pfn4, Ebag9, Rnf145, Dcaf10, Cspp1, Cops5, Rcn2, Orc5, Gtf2h3, Eif2b1, Pipox, Rnf157, H3c7, Srrd,
Rad23a, Hps4, Wtap, Tram1, Secisbp2, Mrps18c, Helq, Wdr25, Wars1, Kctd5, Telo2, Nup107, Dhx32, Ahi1, Ska3, Mrpl57, Miga1, Kti12, Kif2a, Tmem154, Ddx21, Crtc1, Tm9sf3, Galnt11, Ppil4,
Lsg1, Bicd1, Taf15, Polr3b, Fut2b, H4c18, H3c2, Gabpb2, Adk, Tmem267, Tomt, Sec24c, Lamtor1, Galc, Trank1, Tasor2, Srp68, Cct8, Acat1, Ube2g2, Ppm1l, Ccz1, Txnl4a, Prps1l3, Mipol1,
Naa12, Reep3, Pigc, Kansl3, 4930558K02Rik, Por, Rnf6, Lipe, Erdr1x, Dus1l, Tnks2, Tigd5, Tial1, Spryd7, Eef1d, Cdc16, Mlycd, Exosc6, Clcn3, Pex2, Mrpl44, H1f2, Exd1, Chp1, Xrcc2,
Map2k5, Wdhd1, Socs4, Man1a2, Yipf5, Rnaset2b, Rnaset2a, Mapk6, Rnf213, Rbm26, Mrps35, Med23, Nt5c3, Myl12b, Usp37, P4ha1, Cnot9, Ufsp2, Saysd1, Rrp15, Cfap96, Trnt1, Slc30a2, Ppa2, Mbd3,
H4c1, H3c1, Stx6, Ndufaf1, H4c9, Cdiptos, Cdipt, Zfp94, Psmd12, Ublcp1, Tbpl1, Stam, Dnaja1, Ciart, Asphd2, Arih1, Kdm8, Zkscan2, Wasl, Sash1, Fignl1, Pus3, Mapkap1, Ddx25, Cenpw,
Bloc1s2, Dguok, Atg16l2, Sprtn, Exoc8, Dld, Uchl1, Ubac2, Tmx4, Rnf212b, Lrrfip2, Kdm4d, Cwc15, Snip1, Exoc2, Dnali1, Bbs2, Slu7, Nbn, Zfp692, Rnaseh2b, Pemt, Ifrd2, Gtf3c6, Tti2,
Tpp2, Ppp1r3c, Cox5b, Btbd8, Papolb, Jrk, Dnttip2, Dnajb9, Wdr81, Tomm40, Srek1ip1, Igf2r, Ephb2, Cwc27, Txnip, Ttpal, Tdrkh, Mrpl21, Med26, Ighmbp2, Arsb, Rps7, Mrto4, Fbxw4, Emc1,
Zfp523, Slc35b3, Prmt3, Maml2, Ankrd13c, Vps4b, Trib2, Phactr2, Hells, H3c3, Dis3l2, Tpgs2, Rps6kc1, AW554918, Psmg3, Polr3k, Tomm20, Ankrd26, Ubxn8, Rnasek, Ap3m1, Aip, Tlk2, Snx5, Mgme1,
Hmgn3, Trap1, Mdn1, Gtf2a2, E2f6, Abca1, Trim65, Tex12, Ppp1r11, Manea, Stx12, Tex19.1, Rpp25, Cep295, Ccdc167, Rnf17, Akt2, Zhx1, Rad51c, Nt5m, Mettl13, Aurkaip1, Sp110, Lrrfip1, Eed,
Aatf, Zranb2, Rin3, Ldah, H1f3, Bloc1s4, Zfp472, Sae1, Celsr3, Stx17, Snrpg, Polg2, Panx1, Eif4e2, Cd2bp2, Madd, Tma16, Diaph1, Stt3b, Rprm, Nme1, Gpbp1, Dnajc11, Adgrv1, Trappc10,
Slc25a25, Psmd7, Nelfcd, Ndufaf7, Naif1, Hps5, Gtf2h1, Dpp9, Cebpz, Rhbdd3, H4f16, Fbxo33, Ewsr1, Endov, Bcap29, Atrnl1, Tent2, Tbccd1, Phf7, Mri1, Dnajb11, Dhx40, Bap1, Spg7, Rbm5,
Pdxp, Rev1, Ndufs3, Kbtbd4, Hddc2, Hilpda, Calm3, Vamp4, Nktr, Cfap298, Ubb, Ssbp4, Rmi2, Igfbp4, Cd47, Lnpk, Letmd1, H4c12, Calm2, Atg12, Ap3s1, Tfdp2, Smim20, Cep41, Cacng2,
Slbp, Nob1, Gpr108, Zfp236, Sgf29, Frg2f1, Foxj3, Traip, Psph, Cct6a, Ythdf2, Tbck, Tatdn1, Tab1, Psmd9, Nol7, Ndufb9, Msh4, Mrpl23, Mark3, Eps15, Aimp1, Tsg101, Supt16, Pik3r3,
Ppp4r2, Irak2, Haus1, Exoc5, Atp5f1a, Ap5m1, Alad, Ctdsp1, Rybp, Ptk2, Nol10, Mms22l, Ice2, Ccdc91, Pts, Tomm70a, Zbtb14, Uqcc1, Trim2, Tmem242, Scfd2, Mtmr1, Ift52, Hspg2, H3c11,
Egln3, D16Ertd472e, Atp2c1, Tpm1, Tnpo3, Rbm12b1, Dut, Dhx8, Dapk3, Cog2, Tbrg4, Sf3a3, Pyurf, Limd2, Sumf1, Rpl10l, Nfe2l2, Entpd4b, Entpd4, Pbk, Hnrnpm, Hjurp, A730008H23Rik, Otud6b, H3c8,
Adar, Nup50, Kctd1, Mrpl27, Eme1, Dmap1, Clcn4, Zmym1, Ss18, Spata22, Ndc80, Mlst8, Inpp5k, Zfp365, Cln8, Wdr35, Rhot1, Eftud2, Dis3l, Dnaaf19, Atpaf1, Zbtb21, Tdrd12, Snrpa1, Slc35h1,
Pcid2, Nudt5, Hadh, Fkbp6, Cul4a, Cdc123, Rnf212, Rgs2, Mrps18a, Chchd1, Ccdc57, Borcs7, Ndst2, Ncam1, Hdac1, Guk1, Dctd, Ube2q2, Selenot, Rps3a1, Rnf166, Ptov1, Nlrc3, Gon4l, Ctu2,
Ccdc66, Syn1, Slc35c1, Pou2f1, Phax, Naxd, Meiosin, BC031181, Atad3a, Aldh7a1, Tprkb, Riox2, Pmpca, Nat8f1, Entr1, Pierce1, Hnrnpa0, Gfm1, Ccnb1ip1, Arl8b, Tead1, Rpl37a, Rpf1, Rnf185, Ranbp2,
Naa25, Zdhhc7, Ttc9c, Hnrnpul2, Eefsec, Cox5a, Zc3hav1l, Nup54, Man2b2, Slc25a17, Ppp1r3f, Oxld1, Mtss1, Lactb2, Gm3752, Ccdc137, Sigmar1, Pdcd4, Klhl22, H3c15, H3c14, Fut10, Dap3, Atg101, Tmem222,
Srd5a3, Odc1, Dock1, Ube2j2, Trappc4, Shmt1, Rps25, Prkacb, Mbd1, Hyou1, Hpf1, Capn7, Sf3b3, Fam151b, Cog4, Shcbp1l, Rsad1, Pllp, Gpr176, Eral1, Atp9b, Ube2d3, Sumo2, Mtmr10, Ift88
